# Shock, Septic

Organism: Homo sapiens
Source: Harmonizome dataset CTD Gene-Disease Associations
Set type: disease
Association: gene-disease associations by manual literature curation
Measurement: association by literature curation

Genes (63):
AQP1, TNF, NOS2, GC, C5AR1, IL1B, IL6, RELA, CCL2, MAPK1, IFNG, MAPK3, IL10, FOS, VEGFA, CASP3, CCL5, PTGS2, NFKB1, NFKBIA, CXCL8, TH, ICAM1, CCL3, HMOX1,
CYP3A4, IL1A, JUN, CRH, NR3C1, MAPK8, NOS1, CYP2C9, POMC, CYP2E1, BCL2, CXCL2, MMP9, ALB, AKT1, CAT, XIAP, NPY, TAC1, F3, CTSD, CYP2D6, HRH1, DDIT3, SLC22A2,
LEP, IL4, BAX, CASP7, TGFB1, SLC2A4, SOD2, MAPK9, IL12B, CSF2, MPO, INS, PPARA

Link: http://ctdbase.org/detail.go?type=disease&acc=MESH:D012772
